regulation of pharyngeal pumping (GO:0043051)
Caenorhabditis elegans, WormEnrichr library Coexpression Predicted GO Biological Process 2018

Set type: genes predicted for the term from their co-expression with genes already linked to it

Genes (200):
aat-5, abts-3, ace-2, acr-19, acy-1, acy-2, aex-3, aex-6, amt-3, avr-14, bug-1, cab-1, cal-4, camt-1, cat-1, cca-1, ccb-1, cccp-1, cdk-14, cdka-1, ceh-18, ceh-24, cfi-1, cha-1, che-12,
cho-1, ckk-1, ckr-2, clip-1, cmk-1, cpna-4, cpna-5, daf-37, daf-5, dat-1, dgk-1, dlk-1, dop-1, dop-2, dop-3, dop-5, dyc-1, dyn-1, eat-4, egl-10, egl-19, egl-2, egl-21, egl-3, egl-8,
F10E7.9, F21D12.3, F54C9.7, feh-1, flp-1, flp-13, flp-18, flp-7, flp-9, frm-3, gap-1, gar-1, gar-2, gar-3, gbb-1, gbb-2, gcy-15, glc-3, glc-4, glr-3, glr-5, gnrr-4, gpa-2, gpa-3, gpa-7,
gpcp-1, grk-2, hda-4, hif-1, hlh-30, ida-1, ist-1, jnk-1, jph-1, K09E9.4, kcc-2, kcnl-2, kin-1, kin-2, kin-29, kin-36, klu-1, klu-2, kvs-1, lad-2, lgc-39, lgc-46, lgc-50, lgc-56, lgc-58,
lin-14, lin-2, lron-14, M03C11.1, madd-4, marc-5, mec-1, mec-18, mec-2, mec-4, mec-9, mef-2, mgl-2, mgl-3, nac-3, nca-2, ncx-4, nep-2, nhr-6, nlg-1, nlp-1, nlp-14, npr-16, npr-3, odr-3,
olrn-1, pde-1, pde-3, pde-4, pdfr-1, pkc-1, plc-1, ptl-1, ptp-3, qui-1, rab-3, rbf-1, rga-6, rimb-1, sad-1, saeg-1, sbt-1, scd-2, sem-4, slo-1, slo-2, snf-11, sng-1, snt-1, snt-3,
snt-4, snt-7, sol-1, sta-1, sulp-1, svh-5, syd-1, tag-180, tax-6, tbc-16, tbc-8, tmc-1, tom-1, tpa-1, trk-1, trp-1, trp-2, twk-17, twk-39, twk-43, twk-7, twnk-1, tyra-3, ubc-17, ubc-21,
unc-10, unc-103, unc-104, unc-13, unc-14, unc-16, unc-17, unc-18, unc-2, unc-25, unc-31, unc-36, unc-41, unc-43, unc-47, unc-49, unc-58, unc-64, unc-7, unc-73, unc-77, unc-79, unc-80, unc-9, zfh-2
